Compound: Tetrabromo-2-Benzotriazole
Species: Homo sapiens
Database: Probes & Drugs

Targets (41):
- AKT1 (AKT serine/threonine kinase 1): inhibitor
- ALDH1A1 (aldehyde dehydrogenase 1 family member A1): biochemical pActivity 4.4
- ALOX15 (arachidonate 15-lipoxygenase): biochemical pActivity 4.7
- BLM (BLM RecQ like helicase): biochemical pActivity 4.32
- CHEK1 (checkpoint kinase 1): inhibitor
- CSNK2A1 (casein kinase 2 alpha 1): biochemical pActivity 6.3
- CSNK2A2 (casein kinase 2 alpha 2): biochemical pActivity 6.3
- CSNK2A3 (casein kinase 2 alpha 3): biochemical pActivity 6.3
- CSNK2B (casein kinase 2 beta): biochemical pActivity 6.3
- CYP3A4 (cytochrome P450 family 3 subfamily A member 4): biochemical pActivity 5.55
- DYRK1A (dual specificity tyrosine phosphorylation regulated kinase 1A): biochemical pActivity 5.36
- FTL (ferritin light chain): biochemical pActivity 4.35
- GMNN (geminin DNA replication inhibitor): biochemical pActivity 5.25
- GSK3B (glycogen synthase kinase 3 beta): inhibitor
- HPGD (15-hydroxyprostaglandin dehydrogenase): biochemical pActivity 4.65
- HSD17B10 (hydroxysteroid 17-beta dehydrogenase 10): biochemical pActivity 4.4
- KDM4E (lysine demethylase 4E): biochemical pActivity 4.4
- KMT2A (lysine methyltransferase 2A): biochemical pActivity 4.65
- KRAS (KRas proto-oncogene, GTPase): biochemical pActivity 4.7
- LCK (LCK proto-oncogene, Src family tyrosine kinase): inhibitor
- LMNA (lamin A/C): biochemical pActivity 4.9
- MAP2K1 (mitogen-activated protein kinase kinase 1): inhibitor
- MAPK1 (mitogen-activated protein kinase 1): inhibitor
- MAPK11 (mitogen-activated protein kinase 11): inhibitor
- MAPK12 (mitogen-activated protein kinase 12): inhibitor
- MAPK14 (mitogen-activated protein kinase 14): inhibitor
- MAPK8 (mitogen-activated protein kinase 8): inhibitor
- MAPT (microtubule associated protein tau): biochemical pActivity 5.25
- MEN1 (menin 1): biochemical pActivity 4.65
- NFKB1 (nuclear factor kappa B subunit 1): biochemical pActivity 5.3
- NQO2 (N-ribosyldihydronicotinamide:quinone dehydrogenase 2): biochemical pActivity 5.02
- PRKAA1 (protein kinase AMP-activated catalytic subunit alpha 1): inhibitor
- PRKAB1 (protein kinase AMP-activated non-catalytic subunit beta 1): inhibitor
- PRKAG1 (protein kinase AMP-activated non-catalytic subunit gamma 1): inhibitor
- PRKCA (protein kinase C alpha): inhibitor
- RECQL (RecQ like helicase): biochemical pActivity 4.4
- REP: biochemical pActivity 4.77
- ROCK1 (Rho associated coiled-coil containing protein kinase 1): inhibitor
- RPS6KB1 (ribosomal protein S6 kinase B1): inhibitor
- SGK1 (serum/glucocorticoid regulated kinase 1): inhibitor
- THPO (thrombopoietin): biochemical pActivity 5.5
